Organism: Homo sapiens
Source: Rat Genome Database disease ontology annotations
Evidence codes: IAGP association of genotype and phenotype

Genes annotated directly (1):
- ADGRL1 (adhesion G protein-coupled receptor L1): IAGP from ClinVar; IAGP from OMIM; IAGP from ClinVar PMID:25741868

Disease: DEVELOPMENTAL DELAY, BEHAVIORAL ABNORMALITIES, AND NEUROPSYCHIATRIC DISORDERS
This disease is characterized by mild global developmental delay and normal or variably impaired intellectual development. Most individuals have behavioral or neuropsychiatric disorders, including autism spectrum disorder (ASD), attention deficit-hyperactivity disorder (ADHD), and executive functioning deficits.
Identifier: DOID:9006518
Synonyms: DEDBANP
Parent terms: is a disease of mental health; is a Developmental Disabilities
